TG(22:4(7Z,10Z,13Z,16Z)/20:0/18:4(6Z,9Z,12Z,15Z))
Homo sapiens, Harmonizome dataset HMDB Metabolites of Enzymes

Link: http://www.hmdb.ca/metabolites/HMDB54679
Set type: metabolite
Association: protein-metabolite associations by manual literature curation
Measurement: association by literature curation

Genes (34):
SLC27A1 MGLL LIPG CPT1B APOB CEL LIPF APOA1 APOC3 PLB1 CPT1A PNPLA3 MOGAT2 CES1 APOE APOA5 P4HB LIPA LIPE DGAT2 CD36 PNPLA4 CETP PNLIPRP1 APOA4
LPL MTTP DGAT1 MOGAT1 PNLIP PNLIPRP2 MOGAT3 CPT2 LIPC
